Organism: Homo sapiens
Source: Enrichr library NCI-60 Cancer Cell Lines
Set type: genes highly expressed in a cancer cell line relative to other lines
Resource: http://biogps.org/downloads/

Genes (80):
- EHD2 (EH domain containing 2)
- ZFPM2 (zinc finger protein, FOG family member 2)
- DSC3 (desmocollin 3)
- LOXL2 (lysyl oxidase like 2)
- BST1 (bone marrow stromal cell antigen 1)
- POFUT2 (protein O-fucosyltransferase 2)
- B4GALT1 (beta-1,4-galactosyltransferase 1)
- ZBTB18 (zinc finger and BTB domain containing 18)
- BDNF (brain derived neurotrophic factor)
- TAGLN2 (transgelin 2)
- LOX (lysyl oxidase)
- PHTF2 (putative homeodomain transcription factor 2)
- ETS1 (ETS proto-oncogene 1, transcription factor)
- MPZL1 (myelin protein zero like 1)
- HRH1 (histamine receptor H1)
- UCK2 (uridine-cytidine kinase 2)
- PSME3 (proteasome activator subunit 3)
- SORBS3 (sorbin and SH3 domain containing 3)
- PDPR (pyruvate dehydrogenase phosphatase regulatory subunit)
- BCAT1 (branched chain amino acid transaminase 1)
- DOK5 (docking protein 5)
- GLI2 (GLI family zinc finger 2)
- CLDN11 (claudin 11)
- FGF2 (fibroblast growth factor 2)
- GATA6 (GATA binding protein 6)
- FLNC (filamin C)
- RERE (arginine-glutamic acid dipeptide repeats)
- FERRY3 (FERRY endosomal RAB5 effector complex subunit 3)
- CDC42EP2 (CDC42 effector protein 2)
- SAR1A (secretion associated Ras related GTPase 1A)
- RUNX1T1 (RUNX1 partner transcriptional co-repressor 1)
- MN1 (MN1 proto-oncogene, transcriptional regulator)
- IGFBP4 (insulin like growth factor binding protein 4)
- RIPOR1 (RHO family interacting cell polarization regulator 1)
- RIC8A (RIC8 guanine nucleotide exchange factor A)
- COL1A1 (collagen type I alpha 1 chain)
- IGFBP5 (insulin like growth factor binding protein 5)
- MBOAT7 (membrane bound acylglycerophosphatidylinositol O-acyltransferase MBOAT7)
- ALDH1A3 (aldehyde dehydrogenase 1 family member A3)
- RAB35 (RAB35, member RAS oncogene family)
- CTDSP2 (CTD small phosphatase 2)
- CEMIP (cell migration inducing hyaluronidase 1)
- FGF5 (fibroblast growth factor 5)
- KLHL25 (kelch like family member 25)
- PRKACA (protein kinase cAMP-activated catalytic subunit alpha)
- PPP1R12A (protein phosphatase 1 regulatory subunit 12A)
- GRK5 (G protein-coupled receptor kinase 5)
- QSOX1 (quiescin sulfhydryl oxidase 1)
- CAVIN1 (caveolae associated protein 1)
- ABL2 (ABL proto-oncogene 2, non-receptor tyrosine kinase)
- CDV3 (CDV3 homolog)
- SERPINH1 (serpin family H member 1)
- BRCA1 (BRCA1 DNA repair associated)
- NRXN3 (neurexin 3)
- FBXW2 (F-box and WD repeat domain containing 2)
- SERPING1 (serpin family G member 1)
- SH2D4A (SH2 domain containing 4A)
- GMPPB (GDP-mannose pyrophosphorylase B)
- PTPN11 (protein tyrosine phosphatase non-receptor type 11)
- MEST (mesoderm specific transcript)
- KCNAB1 (potassium voltage-gated channel subfamily A regulatory beta subunit 1)
- MAP4 (microtubule associated protein 4)
- NPPB (natriuretic peptide B)
- ROR2 (ROR family WNT receptor 2)
- STX2 (syntaxin 2)
- PDLIM5 (PDZ and LIM domain 5)
- GPR176 (G protein-coupled receptor 176)
- NAALADL1 (N-acetylated alpha-linked acidic dipeptidase like 1)
- ENTPD7 (ectonucleoside triphosphate diphosphohydrolase 7)
- MARCHF3
- ATP2B4 (ATPase plasma membrane Ca2+ transporting 4)
- BDKRB1 (bradykinin receptor B1)
- GPRC5A (G protein-coupled receptor class C group 5 member A)
- TLE1 (TLE family member 1, transcriptional corepressor)
- SULT1E1 (sulfotransferase family 1E member 1)
- SULT1B1 (sulfotransferase family 1B member 1)
- HOXA5 (homeobox A5)
- GNL3L (G protein nucleolar 3 like)
- SPATS2L (spermatogenesis associated serine rich 2 like)
- HOXA4 (homeobox A4)

Set: IOSE80
